Organism: Homo sapiens
Source: Harmonizome dataset PFOCR Pathway Figure Associations 2024
Set type: pathway
Association: protein-pathway associations extracted from figures in published literature
Measurement: association by literature curation

Genes (8):
- BAD (BCL2 associated agonist of cell death)
- BAX (BCL2 associated X, apoptosis regulator)
- DRP2 (dystrophin related protein 2)
- GLP1R (glucagon like peptide 1 receptor)
- GPX1 (glutathione peroxidase 1)
- MFN1 (mitofusin 1)
- MFN2 (mitofusin 2)
- MTOR (mechanistic target of rapamycin kinase)

Gene set: PMC10304636__F4
Schematic diagram representing cardioprotective molecular mechanisms of GLP-1 analogs in cardiomyocytes (Pathway Figure Optical Character Recognition, )
Study: PMC10304636
Link: https://pfocr.wikipathways.org/figures/PMC10304636__F4.html
